decreased IgG2c level
Mus musculus, Mouse Genome Informatics, Mammalian Phenotype annotations of single-gene genotypes

less than normal immunoglobulin class G2c level

Identifier: MP:0008897
Synonyms: decreased serum level of immunoglobulin G2c; reduced IgG2c level
Parent terms: is a decreased IgG2 level; is a abnormal IgG2c level

Genes whose perturbation gives this phenotype (10):
- Batf (basic leucine zipper transcription factor, ATF-like): Batf<tm1.1Ejt>/Batf<tm1.1Ejt> PMID:20421391
- Card11 (caspase recruitment domain family, member 11): Card11<m1Btlr>/Card11<m1Btlr> PMID:19260764
- Cd36 (CD36 molecule): Cd36<tm1Mfe>/Cd36<tm1Mfe> PMID:18097024
- Cd79a (CD79A antigen (immunoglobulin-associated alpha)): Cd79a<tm1.1Rsky>/Cd79a<tm1.1Rsky> PMID:21841126
- Cr2 (complement receptor 2): Cr2<tm1.1Jhws>/Cr2<tm1.1Jhws> PMID:23733878
- Gm40600 (predicted gene, 40600): Gm40600<em1Cya>/Gm40600<em1Cya> PMID:33987830
- Icos (inducible T cell co-stimulator): Icos<tm1Mak>/Icos<tm1Mak> PMID:19915142; Icos<tm1.1Wks>/Icos<tm1.1Wks> PMID:19915142
- Ighg1 (immunoglobulin heavy constant gamma 1 (G1m marker)): Ighg1<tm1.1Pyu>/Ighg1<+> PMID:23423996; Ighg1<tm1.1Pyu>/Ighg1<tm1.1Pyu> PMID:23423996
- Ighg2c (immunoglobulin heavy constant gamma 2C): Ighg2c<em2Wliu>/Ighg2c<em2Wliu> PMID:35133976
- Niban3 (niban apoptosis regulator 3): Niban3<tm1Jyw>/Niban3<tm1Jyw> PMID:31412363
